Organism: Mus musculus
Source: miEAA, NPInter mature

microRNAs (2):
mmu-miR-1948-3p, mmu-miR-744-3p

microRNA set: Plrg1
